Relations of Homo sapiens ORM1 in curated interaction databases, through Pathway Commons

ORM1 interacts with AGPAT1 (BioGRID) [PMID 33961781]; ALB (HPRD) [PMID 3795040]; APOA1 (BioGRID) [PMID 24981860]; AZGP1 (BioGRID) [PMID 24981860]; BLVRB (BioGRID) [PMID 21988832]; C18orf21 (BioGRID) [PMID 33961781]; CCDC6 (BioGRID) [PMID 35384245]; CCR1 (BioGRID) [PMID 33961781]; CCR5 (HPRD) [PMID 11336643]; CDK15 (IntAct/BioGRID) [PMID 28514442, 33961781]; CIR1 (BioGRID) [PMID 33961781]; CLU (BioGRID) [PMID 24981860]; CP (BioGRID) [PMID 24981860]; DDX19B (IntAct/BioGRID) [PMID 26186194, 28514442]; DDX24 (BioGRID) [PMID 35864588]; DDX31 (IntAct/BioGRID) [PMID 28514442, 33961781]; EBF2 (BioGRID) [PMID 33961781]; EGFL8 (BioGRID) [PMID 33961781]; FGB (BioGRID) [PMID 24981860]; FNDC1 (BioGRID) [PMID 33961781]; FNDC5 (BioGRID) [PMID 33961781]; GABRD (BioGRID) [PMID 33961781]; GC (BioGRID) [PMID 24981860]; GDPD1 (IntAct/BioGRID) [PMID 26186194, 28514442, 33961781]; GLUD1 (BioGRID) [PMID 21988832].
ORM1 interacts with GNG8 (BioGRID) [PMID 33961781]; GSDMB (BioGRID) [PMID 21988832]; HBB (BioGRID) [PMID 24981860]; HNF4A (BIND) [PMID 14988562]; HP (BioGRID) [PMID 24981860]; HPX (BioGRID) [PMID 24981860]; ITLN2 (BioGRID) [PMID 33961781]; KLK10 (BioGRID) [PMID 33961781]; LCN1 (BioGRID) [PMID 24981860]; MAPK6 (IntAct/BioGRID) [PMID 28514442, 33961781]; MATN2 (BioGRID) [PMID 33961781]; MBNL1 (BioGRID) [PMID 33961781]; NSD2 (IntAct/BioGRID) [PMID 24981860]; ORM2 (IntAct/BioGRID) [PMID 28514442, 33961781]; P2RX6 (BioGRID) [PMID 33961781]; PCM1 (BioGRID) [PMID 35384245]; PDE6D (BioGRID) [PMID 33961781]; PGK2 (BioGRID) [PMID 33961781]; PHF11 (BioGRID) [PMID 33961781]; PIK3R3 (IntAct/BioGRID) [PMID 18230642, 18624398]; PINK1 (BioGRID) [PMID 33961781]; PRR4 (BioGRID) [PMID 24981860]; PTDSS1 (BioGRID) [PMID 33961781]; PTGDS (IntAct/BioGRID) [PMID 28514442, 33961781]; RET (IntAct/BioGRID) [PMID 35384245].
ORM1 interacts with RHBDD1 (BioGRID) [PMID 33961781]; RIPPLY3 (BioGRID) [PMID 33961781]; SARAF (BioGRID) [PMID 33961781]; SCGB1D1 (BioGRID) [PMID 33961781]; SERPINA1 (BioGRID) [PMID 24981860]; SERPINA3 (BioGRID) [PMID 24981860]; SERPINE1 (IntAct/BioGRID/HPRD) [PMID 11418606, 16272158]; SFXN4 (BioGRID) [PMID 33961781]; SMIM8 (BioGRID) [PMID 33961781]; SNX27 (IntAct/BioGRID) [PMID 28514442, 33961781]; SSUH2 (BioGRID) [PMID 33961781]; ST6GALNAC6 (BioGRID) [PMID 33961781]; STATH (BioGRID) [PMID 24981860]; STX17 (BioGRID) [PMID 33961781]; TF (BioGRID) [PMID 24981860]; TMEM37 (BioGRID) [PMID 21988832]; TP63 (BioGRID) [PMID 21988832]; TSSK2 (IntAct/BioGRID) [PMID 32707033]; UBE2U (BioGRID) [PMID 33961781].